regulation of anatomical structure morphogenesis
Drosophila melanogaster, Gene Ontology annotations

Any process that modulates the frequency, rate or extent of anatomical structure morphogenesis.

Identifier: GO:0022603
Synonyms: regulation of morphogenesis
Parent terms: is a regulation of developmental process
Regulates: regulates anatomical structure morphogenesis
Child terms with annotated genes: regulation of gastrulation (9); regulation of mitochondrial fusion (9); regulation of cell morphogenesis (77); regulation of sprouting of injured axon (4); regulation of dendrite morphogenesis (34); regulation of axonogenesis (44); regulation of morphogenesis of a branching structure (2); regulation of mitochondrial fission (18); regulation of imaginal disc-derived leg joint morphogenesis (1); regulation of morphogenesis of an epithelium (1); regulation of animal organ morphogenesis (24)
Aspect: biological process
Evidence codes: IEA electronic annotation

Genes annotated directly: involved in, IEA (5):
- htl (heartless)
- btl (breathless)
- stan (starry night)
- park (parkin)
- ft (fat)

Further genes annotated to more specific terms (176):
14-3-3epsilon, Abl, Adck1, Ankrd49, aop, aPKC, atl, babos, baz, bb8, Bdbt, bif, bnk, bsk, Bx, Cad86C, CadN, capt, Cdc42, CG10761, CG14427, CG16781, CG17991, CG30159, CG9855,
chic, cno, cta, cv-c, DAAM, dar1, dco, DCTN1-p150, Delta, dia, Dlic, Dok, dpp, Drp1, ds, Dscam1, dsh, dyl, ed, Efhc1.1, Efhc1.2, eve, FER, Fis1, fj,
flw, Fmr1, fog, fra, fred, Frl, fry, fz, fz2, fzo, G9a, Gbeta13F, Ggamma1, gish, GM130, HDAC1, Hecw, Hipk, hop, Hr51, HUWE1, kat-60L1, kmr, kn, LIMK1,
Lis-1, Lrrk, lva, m, Marf, me31B, Mer, mey, mir-124, mir-210, mir-263b, mir-8, Moe, msn, mst, Mtl, Mul1, mwh, mys, Naus, Nedd4, neo, nmo, nudC, nudE,
nullo, nyo, Opa1, ovo, Pak, Pak3, par-1, Paris, parvin, pav, pbl, PDZ-GEF, Pgam5, Pgam5-2, Pink1, pk, PlexB, pnt, pros, Pten, pyd, Rab1, Rab11, Rab35, Rac1,
Rac2, Rala, Rap1, raw, Rho1, RhoBTB, RhoGAPp190, RhoGEF2, RhoL, rib, rl, Rok, Sar1, sav, scaf, sd, Sec23, Seipin, SelG, Shark, shot, sif, sktl, slpr, smog,
spas, spict, spir, ss, ssh, Tak1, tap, trc, Trim9, trio, tsl, ttk, tutl, tyn, unc-104, upd1, Vang, vvl, WASp, Wnt5, wts, YME1L, Ythdf, zip, zld,
zye
